Developmental Biology
Homo sapiens, Harmonizome dataset Reactome Pathways 2014

Link: http://www.reactome.org/PathwayBrowser/#/R-HSA-1266738
Set type: pathway

Genes (517):
ABL1, ABL2, ABLIM1, ABLIM2, ABLIM3, ACTB, ACTG1, ACTR2, ACTR3, ACVR1B, ACVR1C, ACVR2A, ACVR2B, ADAM10, ADIPOQ, AGAP2, AGRN, AKT1, AKT2, AKT3, ALCAM, ANGPTL4, ANK1, ANK2, ANK3,
AP2A1, AP2A2, AP2B1, AP2M1, AP2S1, APH1A, APH1B, ARHGAP35, ARHGAP39, ARHGEF11, ARHGEF12, ARHGEF28, ARHGEF7, ARPC1A, ARPC2, ARPC3, ARPC4, ARPC5, ARTN, BNIP2, BOC, CACNA1C, CACNA1D, CACNA1G, CACNA1H,
CACNA1I, CACNA1S, CACNB1, CACNB2, CACNB3, CACNB4, CAP1, CAP2, CARM1, CCNC, CCND3, CD24, CD36, CD72, CDC42, CDH15, CDH2, CDH4, CDK1, CDK19, CDK4, CDK5, CDK5R1, CDK8, CDON,
CDX2, CEBPA, CEBPB, CEBPD, CER1, CFC1, CFL1, CHD9, CHL1, CLASP1, CLASP2, CLTA, CLTB, CLTC, CLTCL1, CNTN1, CNTN2, CNTN6, CNTNAP1, COL4A1, COL4A2, COL4A3, COL4A4, COL4A5, COL6A1,
COL6A2, COL6A3, COL6A5, COL6A6, COL9A1, COL9A2, COL9A3, CREB1, CREBBP, CRIPTO, CRMP1, CSNK2A1, CSNK2A2, CSNK2B, CTNNA1, CTNNA2, CTNNB1, DCC, DCX, DKK1, DLG1, DLG3, DLG4, DNM1, DNM2,
DNM3, DOCK1, DPYSL2, DPYSL3, DPYSL4, DPYSL5, DRAP1, EBF1, EFNA1, EFNA2, EFNA3, EFNA4, EFNA5, EFNB1, EFNB2, EFNB3, EGFR, EGR2, ENAH, EOMES, EP300, EPAS1, EPHA1, EPHA10, EPHA2,
EPHA3, EPHA4, EPHA5, EPHA6, EPHA7, EPHA8, EPHB1, EPHB2, EPHB3, EPHB4, EPHB6, ERBB2, EVL, EZR, FABP4, FARP2, FES, FGF10, FGF2, FGFR1, FOXA2, FOXA3, FOXD3, FOXH1, FOXO1,
FOXO3, FURIN, FYN, GATA6, GCK, GDF1, GDNF, GFRA1, GFRA2, GFRA4, GIT1, GPC1, GRB2, GRIN1, GRIN2B, GSC, GSK3B, HDAC3, HELZ2, HES1, HHEX, HIF3A, HJV, HNF1A, HNF1B,
HNF4A, HNF4G, HRAS, HSP90AA1, HSP90AB1, HSPA8, IAPP, IL6, IL6R, IL6ST, INS, INSM1, ITGA1, ITGA10, ITGA2, ITGA2B, ITGA5, ITGA9, ITGAV, ITGB1, ITGB3, ITSN1, JAK1, JAK2, KALRN,
KCNQ2, KCNQ3, KDR, KIF4A, KIF4B, KLF4, KLF5, KRAS, L1CAM, LAMA1, LAMB1, LAMC1, LEFTY1, LEFTY2, LEP, LIMK1, LIMK2, LIN28A, LPL, LYN, MAFA, MAP2K1, MAP2K2, MAP2K6, MAPK1,
MAPK11, MAPK12, MAPK14, MAPK3, MED1, MED10, MED11, MED12, MED13, MED13L, MED14, MED15, MED16, MED17, MED18, MED19, MED20, MED21, MED22, MED23, MED24, MED25, MED26, MED27, MED29,
MED30, MED31, MED4, MED6, MED7, MED8, MED9, MEF2A, MEF2B, MEF2C, MEF2D, MET, MMP2, MMP9, MSN, MYF5, MYF6, MYH10, MYH11, MYH14, MYH9, MYL12A, MYL12B, MYL6, MYL9,
MYO10, MYOD1, MYOG, NANOG, NCAM1, NCAN, NCK1, NCK2, NCOA1, NCOA2, NCOA3, NCOA6, NCOR1, NCOR2, NCSTN, NEO1, NEUROD1, NEUROG3, NFASC, NFKB1, NGEF, NKX2-2, NKX6-1, NODAL, NOTCH1,
NR2F2, NR5A1, NR5A2, NR6A1, NRAS, NRCAM, NRP1, NRP2, NRTN, NTN1, NTN3, NTN4, NUMB, ONECUT1, ONECUT3, PAK1, PAK2, PAK3, PAK4, PAK5, PAK6, PAX4, PAX6, PBX1, PCK1,
PCSK6, PDX1, PFN1, PFN2, PIP5K1C, PITPNA, PKLR, PLCG1, PLIN1, PLXNA1, PLXNA2, PLXNA3, PLXNA4, PLXNB1, PLXNB3, PLXNC1, PLXND1, POLR2A, POLR2B, POLR2C, POLR2D, POLR2E, POLR2F, POLR2G, POLR2H,
POLR2I, POLR2J, POLR2K, POLR2L, POU5F1, PPARA, PPARG, PPARGC1A, PRDM14, PRKCQ, PRNP, PSEN2, PSENEN, PSPN, PTF1A, PTK2, PTPN11, PTPRA, PTPRC, RAC1, RAC2, RAF1, RANBP9, RASA1, RBPJ,
RDX, RELA, RGMA, RGMB, RHOA, RHOB, RHOC, RHOG, RND1, ROBO1, ROBO2, ROBO3, ROCK1, ROCK2, RPS6KA1, RPS6KA2, RPS6KA3, RPS6KA4, RPS6KA5, RPS6KA6, RRAS, RXRA, SALL4, SCN10A, SCN11A,
SCN1A, SCN1B, SCN2A, SCN2B, SCN3A, SCN3B, SCN4A, SCN4B, SCN5A, SCN7A, SCN8A, SCN9A, SDC2, SDCBP, SEMA3A, SEMA3E, SEMA4A, SEMA4D, SEMA5A, SEMA6A, SEMA6D, SEMA7A, SH3GL2, SHB, SHTN1,
SIAH1, SIAH2, SLC2A2, SLC2A4, SLIT1, SLIT2, SLIT3, SMAD2, SMAD3, SMAD4, SMARCD3, SOS1, SOS2, SOX2, SPAG9, SPTA1, SPTAN1, SPTB, SPTBN1, SPTBN2, SPTBN4, SPTBN5, SRC, SREBF1, SREBF2,
SRGAP1, SRGAP2, SRGAP3, ST8SIA2, ST8SIA4, STAT3, TBL1X, TBL1XR1, TCF12, TCF3, TCF4, TGFB1, TGS1, TIAM1, TLN1, TNF, TREM2, TRIO, TRPC1, TRPC3, TRPC4, TRPC5, TRPC6, TRPC7, TSC22D1,
TYK2, TYROBP, UNC5A, UNC5B, UNC5C, UNC5D, VASP, VAV2, VAV3, VEGFA, WASL, WNT1, WNT10B, YES1, YWHAB, ZIC3, ZSCAN10
